Organism: Homo sapiens
Source: Enrichr library PFOCR Pathways 2023
Set type: genes read from a pathway figure of a published paper
Resource: https://pfocr.wikipathways.org/

Genes (9):
- TSC1 (TSC complex subunit 1)
- ULK1 (unc-51 like autophagy activating kinase 1)
- RHEB (Ras homolog, mTORC1 binding)
- GRB2 (growth factor receptor bound protein 2)
- PDK1 (pyruvate dehydrogenase kinase 1)
- EGFR (epidermal growth factor receptor)
- TSC2 (TSC complex subunit 2)
- EGF (epidermal growth factor)
- PTEN (phosphatase and tensin homolog)

Gene set: PMC5343902 F2
Study: PMC5343902
